# abnormality of t cell number

Organism: Homo sapiens
Source: Harmonizome dataset HPO Gene-Disease Associations
Set type: phenotype
Association: gene-phenotype associations by mapping disease genes to disease phenotypes
Measurement: association by data aggregation

A deviation from the normal count of T cells. (Human Phenotype Ontology, HP_0011839)

Genes (18):
FAS, ACP5, CD247, RAG2, WIPF1, CASP10, CD8A, MAGT1, DNMT3B, IL7R, PTPRC, FASLG, EPG5, NBN, IL2RA, ATM, IL2RG, RAG1

Link: http://compbio.charite.de/hpoweb/showterm?id=HP:0011839
